Timeless (timeless circadian clock 1)
Mus musculus, RegNetwork

Targets (25):
Per2, Mcm2, Rpa1, Rfc3, Lig1, Timeless, Clspn, Topbp1, Mcm4, Cry1, Chek1, Cry2, Tipin, Cdt1, Per1, Mcm7, Prim1, Pole, Kntc1, Pold1, Mcm6, Atrip, Uhrf1, Mcm3, Cdca5
